epidermal growth factor receptor signaling pathway (GO:0007173)
Caenorhabditis elegans, WormEnrichr library Coexpression Predicted GO Biological Process 2018

Set type: genes predicted for the term from their co-expression with genes already linked to it

Genes (180):
unc-43, smp-1, mvk-1, ace-3, sek-1, frm-2, dyf-6, nlg-1, dlk-1, twk-18, tpa-1, mec-2, sup-37, syd-2, pkc-1, apl-1, daf-16, feh-1, Y67D8C.9, unc-129, jph-1, nhr-3, unc-41, ceh-88, nhr-31,
plc-1, egl-30, set-30, gid-2, fut-8, fkh-9, gldi-7, slc-25A10, ZC190.4, egl-19, dyc-1, nhx-5, rei-2, unc-115, sel-7, pmk-3, vha-2, acy-3, ptb-1, gar-3, rfip-1, sng-1, atgp-1, tni-4, unc-6,
marc-4, frm-1, F44A2.5, crtc-1, unc-82, mca-2, R12E2.11, nsy-4, C04F12.8, F35H10.10, saeg-1, dsh-1, acy-1, unc-36, tag-343, Y42A5A.1, unc-68, cmd-1, dpy-31, vha-10, lin-1, daf-19, shn-1, hlb-1, cwn-2,
F40F9.10, tnc-2, sup-12, klf-3, ceh-48, ras-1, pptr-1, eff-1, tsp-15, goa-1, fos-1, unc-112, dep-1, asd-2, cdk-14, cdd-1, cal-5, kgb-1, kin-2, rpl-11.2, ric-3, mab-31, efn-2, elt-6, unc-70,
frm-3, dhcr-7, twk-13, pat-2, rgs-1, vha-5, jmjd-3.1, egl-15, F43B10.1, sdpn-1, soc-2, rps-21, sad-1, csnk-1, unc-103, obr-3, C36E6.2, pat-12, iff-2, kin-36, deb-1, toca-1, wht-1, apb-1, apm-1,
avr-14, kin-20, unc-29, exc-5, snt-1, kin-29, tnt-3, svh-5, pros-1, pxf-1, rrc-1, cog-1, his-71, sem-4, egl-44, mup-2, ins-1, unc-87, unc-97, pac-1, vab-3, vha-14, pkc-2, uig-1, unc-83,
aex-3, egl-9, chw-1, tnt-4, hlh-30, snf-11, egl-13, ftt-2, rcan-1, ceh-18, vab-9, vab-8, gcy-34, nac-3, ccb-1, tni-1, svh-2, hif-1, bicd-1, C17H11.6, dbl-1, mef-2, F11E6.8, ldb-1, blmp-1,
elt-3, unc-96, eat-16, pat-4, clip-1
